Organism: Mus musculus
Source: TFLink, small-scale evidence

Targets (2):
- Cry1 (cryptochrome circadian regulator 1): inferred by curator [TRRUST]; PMID 24423872, 29087512
- Thy1 (thymus cell antigen 1, theta): inferred by curator [TRRUST]; PMID 20412850, 29087512

Transcription factor: Hnrnpd (heterogeneous nuclear ribonucleoprotein D)
